Set: negative regulation of dense core granule transport (GO:1904810)
Species: Caenorhabditis elegans
Database: WormEnrichr library Coexpression Predicted GO Biological Process 2018
Set type: genes predicted for the term from their co-expression with genes already linked to it

Genes (200):
egl-2, nca-2, cmk-1, sbt-1, ptl-1, egl-47, ceh-24, gpcp-1, sol-1, unc-2, qui-1, lgc-58, gar-2, nhr-6, glc-3, mapk-15, dop-1, tbc-16, nmr-1, daf-4, nsf-1, gnrr-1, gar-1, ncx-4, tag-180,
flp-9, cls-3, cha-1, lad-2, unc-14, gcy-8, rimb-1, lgc-46, clip-1, F54C9.7, lgc-10, mtm-6, acr-6, grk-2, tyra-3, unc-10, trp-2, ptp-3, plc-1, snt-4, unc-9, lgc-38, unc-49, unc-77, sac-2,
dop-5, unc-73, nlp-14, lgc-31, ckr-2, unc-41, snet-1, unc-79, exp-1, cwp-5, kcnl-2, syd-1, rbf-1, mec-1, glr-1, unc-18, egl-21, lgc-30, mec-18, npr-16, pde-4, jnk-1, kvs-1, snn-1, tmem-107,
npr-17, unc-31, cdka-1, twk-39, abts-3, pde-2, kcc-2, unc-32, sulp-1, lim-4, rrf-3, cpna-5, egl-36, unc-119, lgc-56, scd-2, tbc-8, lron-14, ncx-5, mec-14, lin-59, C35D10.12, unc-7, unc-16, egl-8,
olrn-1, unc-26, ubc-21, acy-2, npr-4, cho-1, mml-1, klu-2, cogc-2, ser-4, eat-4, mec-4, flp-1, dkf-2, trp-1, M03C11.1, arl-13, acr-18, dop-2, ckk-1, mgl-3, acr-5, camt-1, gbb-2, tom-1,
kin-1, aex-3, snt-7, pde-3, lgc-4, osm-3, lgc-57, mef-2, pdfr-1, unc-25, gbb-1, madd-4, gpa-7, twk-17, bug-1, amt-3, glr-5, dgk-1, gnrr-4, mgl-2, tbc-18, slo-1, trk-1, npr-14, mec-7,
rpm-1, hif-1, unc-103, F25B5.5, egl-10, unc-17, dop-3, npr-18, twk-47, lgc-37, gcy-15, gcy-18, pde-1, unc-64, daf-5, osm-1, twk-29, daf-37, ida-1, glr-3, ubc-17, F10E7.9, npr-3, acr-2, mod-1,
npr-27, cal-4, dyn-1, rab-3, ceh-17, nra-1, pde-6, cab-1, ser-3, F21D12.3, K11H12.9, cpna-4, cat-1, lgc-39, unc-13, gcy-32, gcy-7, marc-5, gpa-3, gab-1, rga-6, slo-2, sta-1, mec-9, unc-80
